Set: myopathies
Species: Homo sapiens
Database: Harmonizome dataset GeneRIF Biological Term Annotations
Set type: biological term
Association: gene-biological term associations from literature-supported statements describing functions of genes
Measurement: association by literature curation

Genes (56):
- ACTN3 (actinin alpha 3)
- ALOX5 (arachidonate 5-lipoxygenase)
- ANO5 (anoctamin 5)
- AOC3 (amine oxidase copper containing 3)
- BIN1 (bridging integrator 1)
- CCL2 (C-C motif chemokine ligand 2)
- CCR5 (C-C motif chemokine receptor 5)
- CCR7 (C-C motif chemokine receptor 7)
- CD274 (CD274 molecule)
- COL12A1 (collagen type XII alpha 1 chain)
- COL6A1 (collagen type VI alpha 1 chain)
- COL6A6 (collagen type VI alpha 6 chain)
- CTSS (cathepsin S)
- CXCL8 (C-X-C motif chemokine ligand 8)
- CXCR4 (C-X-C motif chemokine receptor 4)
- DES (desmin)
- DNAJB2 (DnaJ heat shock protein family (Hsp40) member B2)
- DYSF (dysferlin)
- FCGR3A (Fc gamma receptor IIIa)
- FHL1 (four and a half LIM domains 1)
- FLNC (filamin C)
- GAA (alpha glucosidase)
- ICAM1 (intercellular adhesion molecule 1)
- KLRK1 (killer cell lectin like receptor K1)
- LTB (lymphotoxin beta)
- MORC3 (MORC family CW-type zinc finger 3)
- MYH2 (myosin heavy chain 2)
- MYOT (myotilin)
- NOS1 (nitric oxide synthase 1)
- NRAP (nebulin related anchoring protein)
- PTGS1 (prostaglandin-endoperoxide synthase 1)
- PTGS2 (prostaglandin-endoperoxide synthase 2)
- RYR1 (ryanodine receptor 1)
- S100A4 (S100 calcium binding protein A4)
- S100A8 (S100 calcium binding protein A8)
- SELENON (selenoprotein N)
- SLC25A4 (solute carrier family 25 member 4)
- SOD2 (superoxide dismutase 2)
- SYNM (synemin)
- TARDBP (TAR DNA binding protein)
- THBS1 (thrombospondin 1)
- TLR2 (toll like receptor 2)
- TLR3 (toll like receptor 3)
- TLR4 (toll like receptor 4)
- TLR9 (toll like receptor 9)
- TNF (tumor necrosis factor)
- TNFRSF4 (TNF receptor superfamily member 4)
- TNFSF13B (TNF superfamily member 13b)
- TNFSF4 (TNF superfamily member 4)
- TNNI3 (troponin I3, cardiac type)
- TNNT2 (troponin T2, cardiac type)
- TNPO3 (transportin 3)
- TPM2 (tropomyosin 2)
- TYK2 (tyrosine kinase 2)
- VCAM1 (vascular cell adhesion molecule 1)
- XIRP1 (xin actin binding repeat containing 1)
